microRNA set: GO0006596 polyamine biosynthetic process
Species: Homo sapiens
Database: miEAA, miRWalk GO mature

microRNAs (22):
- hsa-let-7a-5p
- hsa-let-7d
- hsa-miR-100-5p
- hsa-miR-107
- hsa-miR-10a-5p
- hsa-miR-151a-3p
- hsa-miR-15a-5p
- hsa-miR-17-5p
- hsa-miR-192-5p
- hsa-miR-193b-3p
- hsa-miR-26b-5p
- hsa-miR-29a-3p
- hsa-miR-30b-5p
- hsa-miR-30d-5p
- hsa-miR-320a-3p
- hsa-miR-324-3p
- hsa-miR-335-5p
- hsa-miR-455-3p
- hsa-miR-615-3p
- hsa-miR-652-3p
- hsa-miR-744-5p
- hsa-miR-92a-3p
